Set: GOBP_MITOCHONDRIAL_TRANSLATIONAL_ELONGATION
Species: Homo sapiens
Database: MSigDB 2026.2.Hs, GO biological process
Description: mitochondrial translational elongation
Exact source: GO:0070125

Members (7):
MTRES1, MRPL44, GFM1, TUFM, TSFM, MTRFR, MRPL58
